Disease: Niemann-Pick disease
Species: Homo sapiens
Database: Rat Genome Database disease ontology annotations
Description: A sphingoliidosis characterized by the accumulation of the lipid sphingomyelin in lysosomes in cells.
Identifier: DOID:14504
Synonyms: lipoid histiocytosis; Niemann Pick diseases; sphingomyelinase deficiencies; sphingomyelinase deficiency; sphingomyelinase deficiency disease; sphingomyelin lipidosis
Parent terms: is a sphingolipidosis; is a non-Langerhans-cell histiocytosis
Child terms with annotated genes: Niemann-Pick disease type A (4); Niemann-Pick disease type B (1); Niemann-Pick disease type C1 (9); Niemann-Pick disease type C2 (2)
Evidence codes: EXP inferred from experiment; IAGP association of genotype and phenotype; ISO sequence orthology; ISS sequence or structural similarity; TAS traceable author statement

Genes annotated directly (4):
- NPC1 (NPC intracellular cholesterol transporter 1): IAGP from ClinVar PMID:25741868; TAS PMID:11567215; ISS from MouseDO
- SMPD1 (sphingomyelin phosphodiesterase 1): EXP from CTD PMID:12631268; IAGP from ClinVar; IAGP from ClinVar PMID:12369017; 20 more | susceptibility, IAGP PMID:12556236
- NPC2 (NPC intracellular cholesterol transporter 2): IAGP PMID:11567215; IAGP from ClinVar PMID:25741868; ISS from MouseDO
- ABL1 (ABL proto-oncogene 1, non-receptor tyrosine kinase): ISO PMID:20883783

Further genes annotated to more specific terms (7):
- ABCB7 (ATP binding cassette subfamily B member 7)
- COL5A2 (collagen type V alpha 2 chain)
- LOC130005193
- LIPA (lipase A, lysosomal acid type)
- STAT3 (signal transducer and activator of transcription 3)
- JAK2 (Janus kinase 2)
- ITPR1 (inositol 1,4,5-trisphosphate receptor type 1)
